Compound: SB 674042
Species: Homo sapiens
Database: Probes & Drugs

Targets (6):
- FFAR4 (free fatty acid receptor 4): cellular pActivity 5.49
- HCRTR1 (hypocretin receptor 1): antagonist; biochemical pActivity 8.9; cellular pActivity 8.41
- HCRTR2 (hypocretin receptor 2): antagonist; biochemical pActivity 6.89
- HTR2B (5-hydroxytryptamine receptor 2B): biochemical pActivity 5.52
- OPRK1 (opioid receptor kappa 1): biochemical pActivity 6.15
- TSPO (translocator protein): biochemical pActivity 6.1
